Highly expressed in Mesothelial cell
Rattus norvegicus, miEAA, Cellular miRNAome Highly expressed mature

microRNAs (9):
- rno-let-7c-5p
- rno-let-7f-5p
- rno-miR-100-5p
- rno-miR-10a-5p
- rno-miR-21-5p
- rno-miR-22-3p
- rno-miR-27a-3p
- rno-miR-31a-5p
- rno-miR-99b-5p
